Organism: Mus musculus
Source: miEAA, GO Annotations indirect mature

microRNAs (1):
mmu-miR-340-5p

microRNA set: CCR3 chemokine receptor binding (GO:0031728)
